IFNB1
Homo sapiens, miEAA, TransmiR Transcription factors precursor

microRNAs (2):
- hsa-mir-143
- hsa-mir-145
